Relations of Saccharomyces cerevisiae CIR1 in curated interaction databases, through Pathway Commons

CIR1 interacts with BMS1 (IntAct/BioGRID) [PMID 16554755]; CCR4 (BioGRID) [PMID 29158339]; LEU1 (IntAct/BioGRID) [PMID 16554755]; NAB2 (BioGRID) [PMID 19840948]; ROD1 (IntAct/BioGRID) [PMID 16554755]; RRP1 (IntAct/BioGRID) [PMID 16554755]; SSA1 (IntAct) [PMID 19536198]; SSA2 (IntAct) [PMID 19536198].